Organism: Homo sapiens
Source: Harmonizome dataset GeneRIF Biological Term Annotations
Set type: biological term
Association: gene-biological term associations from literature-supported statements describing functions of genes
Measurement: association by literature curation

Genes (163):
SIRT1, EEF1A1, CETP, CCL17, TP53, MT-TK, KCNN4, F5, EYA1, VEGFA, IFNB1, APTX, ICAM1, IL6, CASP3, GATA3, TAFAZZIN, CXCL12, MECOM, MYF5, CHI3L1, CD55, CHIT1, SCN5A, MBTPS1,
SDHB, REN, IGF1, GFAP, ESR1, TSHB, CDKN2A, CD34, ADA, PLK1, IL25, OLR1, F8, LAMB2, NR4A2, IL2RA, RACK1, SLC23A1, ATM, APRT, ERVV-1, NPHS1, AVEN, GOT1, GH1,
MYOG, RNASE2, CXCL9, PROS1, MAPKAPK2, FLT3, NPM1, SLC4A1, MTOR, APOBEC3G, CCND1, IFNL3, APOE, FGB, MYF6, GJB2, FMR1, EGFR, GHRL, HGD, GJB6, ERBB2, TH, CRP, FABP7,
COMT, CXCL10, GSTM1, TNF, BDNF, CCL27, NOTCH1, AIRE, PAH, C9orf72, CLCN7, RELN, CGA, KCNJ11, DHRS2, TST, KRT5, NTRK2, MUC5AC, TTR, SPARC, ACE, PABPN1, GPT, S100B,
NME1, FADS1, GDAP1, AMN, GATA1, JAK2, PDE4D, MTHFR, EDA, MUC6, CHRM2, MGMT, LMNA, USP3, MIR18A, ADIPOQ, SOCS7, MSTN, VKORC1, PPARGC1B, NR3C1, MYOD1, MBL2, CFTR, SGCE,
NPPB, ABCG8, EIF2B4, ARMS2, POLG, CNTNAP2, IL18, GPX1, TNFRSF8, PAX9, IGFALS, MICB, LEP, SLC23A2, DRD4, SYP, TARDBP, NUMB, ACTN3, NF1, ABL1, XRCC1, SCARB1, PARP2, PARP1,
RNASE3, FADS2, RIGI, AGTR1, LRRK2, MAPT, NOD2, KLK3, MUC2, AGT, TUBB7P, HERC2, WFS1

Set: old
